Organism: Homo sapiens
Source: Harmonizome dataset GeneRIF Biological Term Annotations
Set type: biological term
Association: gene-biological term associations from literature-supported statements describing functions of genes
Measurement: association by literature curation

Genes (11):
NOS2, AKT1, RETN, NFKB1, TGFB2, NAMPT, HGF, HAMP, IL6, KCNJ11, IRF1

Gene list: transitory
